Disease: Hepatitis B, Chronic
Species: Homo sapiens
Database: DisGeNET, curated associations
UMLS: C0524909
Class: Disease or Syndrome

Associated genes (8):
- HLA-DPB1 (major histocompatibility complex, class II, DP beta 1): score 0.50; CTD; 1 papers
- HLA-DPA1 (major histocompatibility complex, class II, DP alpha 1): score 0.44; CTD; 1 papers
- IFNA2 (interferon alpha 2): score 0.40; CTD; 7 papers
- CCN2 (cellular communication network factor 2): score 0.33; CTD; 1 papers
- HLA-C (major histocompatibility complex, class I, C): score 0.33; CTD; 1 papers
- HP (haptoglobin): score 0.32; CTD; 1 papers
- UBE2L3 (ubiquitin conjugating enzyme E2 L3): score 0.30; CTD; 1 papers
- MIR885 (microRNA 885): score 0.30; CTD; 1 papers
